# oligospermia

Organism: Danio rerio
Source: Alliance of Genome Resources disease annotations
Evidence codes: IEA electronic annotation

A male fertility issue defined as a low sperm concentration in the ejaculate.

Associated genes (2):
- brdt (bromodomain testis associated): implicated via orthology, IEA based on BRDT (Hsa)
- taf7 (TAF7 RNA polymerase II, TATA box binding protein (TBP)-associated factor): implicated via orthology, IEA based on TAF7 (Sce)

Further genes annotated to more specific terms (13):
agfg1a agfg1b ccdc157 cfap221 cfap58 cfap61 cfap70 fshb mlx poc1b ppp4ca ppp4cb spata20

Identifier: DOID:14228
Synonyms: hypospermatogeneses; hypospermatogenesis; Low Sperm Count; low sperm counts; oligozoospermia
Parent terms: is a male infertility
Child terms with annotated genes: primary ciliary dyskinesia 55 (1); oligoasthenoteratozoospermia (11); hypogonadotropic hypogonadism 24 without anosmia (1)
